Organism: Saccharomyces cerevisiae
Source: YeastEnrichr library GO Biological Process 2018
Set type: genes annotated to a Gene Ontology biological process

Genes (46):
TFG1 SDP1 PSR1 YVH1 PPH3 REF2 PTC1 SIT4 DCR2 PTC2 PPH21 PSR2 PPG1 PTP2 PHO13 CDC14 PTP1 PPH22 LTP1 FCP1 PTP3 CDC55 RTS1 SPO7 NEM1
PTC4 RTR2 PTC5 GLC7 PTC7 RTR1 PSY2 PTC6 PPZ1 SSU72 PSY4 GIP2 PPT1 PTC3 HAL5 PHO8 MSG5 SIW14 SAT4 PPS1 PPQ1

Gene set: protein dephosphorylation (GO:0006470)
